# mRNA catabolic process

Organism: Saccharomyces cerevisiae S288C
Source: Gene Ontology annotations
Aspect: biological process
Evidence codes: IBA biological aspect of ancestor; IDA direct assay; IEA electronic annotation; IMP mutant phenotype

The chemical reactions and pathways resulting in the breakdown of mRNA, messenger RNA, which is responsible for carrying the coded genetic 'message', transcribed from DNA, to sites of protein assembly at the ribosomes.

Genes annotated directly (10):
- CAF40 (CCR4-NOT core subunit CAF40): involved in, IEA
- DCP2 (decapping enzyme complex catalytic subunit): involved in, IEA
- DSS1 (exoribonuclease II): involved in, IBA
- EAP1 (Eap1p): involved in, IMP PMID:22890846
- RNY1 (ribonuclease T2): acts upstream of or within, IMP (occurs in vacuole) PMID:33875662
- RRP43 (exosome non-catalytic core subunit RRP43): involved in, IMP PMID:12364597
- SKI2 (SKI complex RNA helicase subunit SKI2): involved in, IDA PMID:23953113; IEA
- SKI3 (SKI complex subunit tetratricopeptide repeat protein SKI3): involved in, IDA PMID:23953113
- SKI8 (SKI complex subunit WD repeat protein SKI8): involved in, IDA PMID:23953113
- SSD1 (mRNA-binding translational repressor SSD1): involved in, IBA

Complexes and other annotated entities (1):
- SKI complex: involved in, IDA PMID:23953113

Further genes annotated to more specific terms (119):
- AIR1 (TRAMP complex RNA-binding subunit)
- AIR2 (TRAMP complex RNA-binding subunit)
- CAF130 (CCR4-NOT core subunit CAF130)
- CBC2 (nuclear cap-binding protein subunit CBC2)
- CBP1 (Cbp1p)
- CCR4 (CCR4-NOT core exoribonuclease subunit CCR4)
- CDC33 (translation initiation factor eIF4E)
- CDC36 (CCR4-NOT core subunit CDC36)
- CDC39 (CCR4-NOT core subunit CDC39)
- CSL4 (exosome non-catalytic core subunit CSL4)
- CTH1 (putative mRNA-binding protein CTH1)
- CUE2 (Cue2p)
- DBP2 (DEAD-box ATP-dependent RNA helicase DBP2)
- DCP1 (Dcp1p)
- DCS1 (5'-(N(7)-methyl 5'-triphosphoguanosine)-(mRNA) diphosphatase)
- DCS2 (5'-(N(7)-methyl 5'-triphosphoguanosine)-(mRNA) diphosphatase)
- DHH1 (DExD/H-box ATP-dependent RNA helicase DHH1)
- DIS3 (exosome catalytic subunit DIS3)
- DOM34 (ribosome dissociation factor DOM34)
- DXO1 (Dxo1p)
- EBS1 (Ebs1p)
- ECM32 (RNA helicase)
- EDC1 (Edc1p)
- EDC2 (Edc2p)
- EDC3 (Edc3p)
- ESL1 (Esl1p)
- ESL2 (Esl2p)
- EST1 (Est1p)
- FRE2 (ferric/cupric-chelate reductase)
- GBP2 (single-stranded telomeric DNA-binding/mRNA-binding protein)
- HBS1 (ribosome dissociation factor GTPase HBS1)
- HCR1 (translation initiation factor eIF3 core subunit j)
- HEL2 (E3 ubiquitin-protein ligase HEL2)
- HRB1 (mRNA-binding protein)
- HTZ1 (histone H2AZ)
- IPK1 (inositol pentakisphosphate 2-kinase)
- IRC25 (Irc25p)
- JSN1 (Jsn1p)
- LRP1 (Lrp1p)
- LSM1 (Lsm1p)
- LSM2 (Sm-like protein LSM2)
- LSM3 (U4/U6-U5 snRNP complex subunit LSM3)
- LSM4 (U6 snRNA complex subunit LSM4)
- LSM5 (RNA-binding protein LSM5)
- LSM6 (U4/U6-U5 snRNP complex subunit LSM6)
- LSM7 (Sm-like protein LSM7)
- MLP1 (Mlp1p)
- MOT2 (CCR4-NOT core ubiquitin-protein ligase subunit MOT2)
- MPP6 (Mpp6p)
- MRD1 (RNA-binding ribosome biosynthesis protein MRD1)
- MRT4 (ribosome assembly factor MRT4)
- MTR3 (exosome non-catalytic core subunit MTR3)
- MTR4 (ATP-dependent RNA helicase MTR4)
- NAB3 (Nab3p)
- NAM7 (ATP-dependent RNA helicase NAM7)
- NGL1 (RNA exonuclease)
- NGL2 (RNA exonuclease)
- NGL3 (3'-5' poly(A) RNA exonuclease)
- NMD2 (Nmd2p)
- NMD4 (Nmd4p)
- NOT3 (CCR4-NOT core subunit NOT3)
- NOT5 (CCR4-NOT core subunit NOT5)
- NRD1 (Nrd1 complex RNA-binding subunit)
- PAN2 (poly(A)-specific ribonuclease)
- PAN3 (PAN-complex poly(A)-binding subunit PAN3)
- PAP2 (non-canonical poly(A) polymerase PAP2)
- PAT1 (deadenylation-dependent mRNA-decapping factor PAT1)
- POP1 (ribonuclease P/MRP protein subunit POP1)
- POP2 (CCR4-NOT core DEDD family RNase subunit POP2)
- POP3 (Pop3p)
- POP4 (RNase P/RNase MRP complex subunit)
- POP5 (RNA-binding protein POP5)
- POP6 (ribonuclease P/MRP protein subunit POP6)
- POP7 (ribonuclease P/MRP protein subunit POP7)
- POP8 (ribonuclease P)
- PRP18 (mRNA splicing protein PRP18)
- PUB1 (Pub1p)
- PUF2 (Puf2p)
- PUF3 (mRNA-binding protein PUF3)
- PUF4 (Puf4p)
- RAI1 (decapping nuclease)
- RAT1 (ssRNA exonuclease RAT1)
- RMP1 (Rmp1p)
- RNP1 (Rnp1p)
- RPB4 (DNA-directed RNA polymerase II subunit RPB4)
- RPB7 (DNA-directed RNA polymerase II subunit RPB7)
- RPP1 (RNA-binding RNA processing protein RPP1)
- RRP4 (exosome non-catalytic core subunit RRP4)
- RRP40 (exosome non-catalytic core subunit RRP40)
- RRP42 (exosome non-catalytic core subunit RRP42)
- RRP45 (exosome non-catalytic core subunit RRP45)
- RRP46 (exosome non-catalytic core subunit RRP46)
- RRP6 (exosome nuclease subunit RRP6)
- RRT5 (Rrt5p)
- SAC3 (Sac3p)
- SBP1 (Sbp1p)
- SGN1 (Sgn1p)
- SIR3 (chromatin-silencing protein SIR3)
- SKA1 (Ska1p)
- SKI6 (exosome non-catalytic core subunit SKI6)
- SKI7 (Ski7p)
- SSN3 (cyclin-dependent serine/threonine protein kinase SSN3)
- STO1 (Sto1p)
- SUP35 (translation termination factor GTPase eRF3)
- SUS1 (Sus1p)
- SWT1 (mRNA-processing endoribonuclease)
- THP1 (Thp1p)
- TIS11 (Tis11p)
- TMA20 (translation machinery-associated protein 20)
- TMA22 (Tma22p)
- TPA1 (oxidative DNA demethylase)
- TRF5 (non-canonical poly(A) polymerase TRF5)
- TRL1 (tRNA ligase)
- UPF3 (Upf3p)
- VTS1 (Vts1p)
- XRN1 (chromatin-binding exonuclease XRN1)
- YCL001W-B (uncharacterized protein)
- YGR122W (uncharacterized protein)
- YPL199C (Smr domain-containing protein)

Identifier: GO:0006402
Synonyms: mRNA breakdown; mRNA catabolism; mRNA degradation
Parent terms: is a RNA catabolic process; is a negative regulation of gene expression; is a mRNA metabolic process
Child terms with annotated genes: nuclear-transcribed mRNA catabolic process (125); mitochondrial mRNA catabolic process (1); polyadenylation-dependent mRNA catabolic process (7)
